Organism: Homo sapiens
Source: DISEASES (Jensen lab), knowledge channel; confidence from 1 to 5

Genes annotated directly (2):
- KCNE1 (potassium voltage-gated channel subfamily E regulatory subunit 1): confidence 5, MedlinePlus
- KCNQ1 (potassium voltage-gated channel subfamily Q member 1): confidence 5, MedlinePlus

Term: Jervell-Lange Nielsen syndrome
A form of long QT syndrome that is associated with congenital deafness. It is characterized by abnormal cardioelectrophysiology involving the VOLTAGE-GATED POTASSIUM CHANNEL. It results from mutation of KCNQ1 gene (Subtype 1 or JLN1) or the KCNE1 gene (Subtype 2 or JLN2).
Identifier: DOID:2842
Synonyms: cardio-auditory-syncope syndrome; Cardioauditory Syndrome of Jervell and Lange Nielsen; Deafness, Congenital, and Functional Heart Disease; Jervell and Lange Nielsen Syndrome; Jervell and Lange-Nielson syndrome; Prolonged QT Interval in EKG and Sudden Death
Parent terms: is a long QT syndrome
